cellular response to light stimulus
Mus musculus, Gene Ontology annotations

Any process that results in a change in state or activity of a cell (in terms of movement, secretion, enzyme production, gene expression, etc.) as a result of a light stimulus, electromagnetic radiation of wavelengths classified as infrared, visible or ultraviolet light.

Identifier: GO:0071482
Parent terms: is a response to light stimulus; is a cellular response to radiation
Child terms with annotated genes: G protein-coupled opsin signaling pathway (8); cellular response to UV (98); cellular response to light intensity (5); cellular response to red or far red light (1)
Aspect: biological process
Evidence codes: IBA biological aspect of ancestor; IMP mutant phenotype; ISO sequence orthology

Genes annotated directly (6):
- Crb1 (crumbs family member 1, photoreceptor morphogenesis associated): acts upstream of or within, IMP PMID:17234588
- Opn5 (opsin 5): involved in, IMP PMID:31607531; IBA
- Rho (rhodopsin): acts upstream of or within, IMP (occurs in retina) PMID:21052544 | involved in, IBA
- Rp1 (retinitis pigmentosa 1 (human)): acts upstream of or within, IMP (occurs in retina) PMID:21052544
- Rpgr (retinitis pigmentosa GTPase regulator): acts upstream of or within, IMP PMID:10725384
- Trpm1 (transient receptor potential cation channel, subfamily M, member 1): acts upstream of or within, IMP (occurs in ON-bipolar cell) PMID:19966281; IMP (occurs in retina) PMID:21052544 | involved in, IMP PMID:19861548; ISO

Genes annotated directly: involved in, IBA (8):
Gpr52, Gpr88, Opn1mw, Opn1sw, Opn3, Opn4, Rgr, Rrh

Further genes annotated to more specific terms (105):
Actr5 Akt2 Aqp1 Atr Aurkb Bak1 Bax Bmf Casp9 Cdkn1a Cers1 Cops9 Crebbp Crip1 Cul4a Cul4b Ddb1 Ddb2 Ddias Dhx36 Dsg1a Dsg1b Dsg1c E2f4 Ei24
Eif2ak4 Eif2s1 Ep300 Ercc1 Ercc4 Fbxw7 Gnat1 Gnat2 Gnb3 Gnb5 H2ac25 Hyal1 Hyal2 Hyal3 Ino80 Kdm1a Map2k3 Map2k6 Map3k20 Mapk11 Mapk13 Mapk14 Mapk9 Mc1r Mdm2
Mettl3 Mfap4 Mme Mmp1b Mmp2 Mmp3 Mmp9 N4bp1 Nedd4 Nfatc4 Nlrp1a Nlrp1b Noc2l Npm1 Nscme3l Nsmce3 Parp1 Pbk Pcna Pcp2 Pde6c Pierce1 Pik3r1 Pold1 Pold3
Polh Poli Polk Ppid Prkcd Ptprk Rbl2 Rbx1 Rgs9 Rhbdd1 Rhno1 Rnf168 Ruvbl2 Sde2 Sirt1 Slc24a2 Slc24a4 Smpd1 Stk11 Timp1 Tmem161a Trex1 Triap1 Trp53 Trp53inp1
Usp28 Xpa Xpc Yy1 Zbtb1
